Set: Chorioretinal Dysplasia
Species: Homo sapiens
Database: Harmonizome dataset DisGeNET Gene-Disease Associations
Description: Abnormal development of the choroid and retina. (Human Phenotype Ontology, HP_0007731)
Link: https://www.disgenet.org/browser/0/1/0/C4024809
Set type: disease
Association: gene-disease associations curated from genetic association studies
Measurement: genetic association by data aggregation from genome-wide association and other genetic association studies

Genes (21):
B3GALNT2, B3GNT1, COL4A1, COX7B, CRPPA, DAG1, FKRP, FKTN, HCCS, KIF11, LARGE1, NDUFB11, OCRL, POMGNT1, POMGNT2, POMK, POMT1, POMT2, RXYLT1, TUBGCP4, TUBGCP6
